Organism: Rattus norvegicus
Source: Alliance of Genome Resources disease annotations
Evidence codes: IEA electronic annotation

Associated genes (1):
- Gfi1b (growth factor independent 1B transcriptional repressor): implicated via orthology, IEA based on GFI1B (Hsa)

Disease: platelet-type bleeding disorder 17
A blood platelet disease characterized by autosomal dominant inheritance of increased bleeding tendency, gray platelets, thrombocytopenia, thrombasthenia, abnormal megakaryocytes, decreased or absent alpha-granules in platelets, and myelofibrosis that has material basis in heterozygous mutation in the GFI1B gene on chromosome 9q34.
Identifier: DOID:0111049
Synonyms: BDPLT17; GFI1B-RELATED CONDITION; hereditary thrombasthenia-thrombocytopenia
Parent terms: is a autosomal dominant disease; is a thrombocytopenia; is a blood platelet disease; is a Inherited Blood Coagulation Disease
